GO term: DNA-templated transcription initiation
Species: Caenorhabditis elegans
Database: Gene Ontology annotations
Description: The initial step of transcription, consisting of the assembly of the RNA polymerase preinitiation complex (PIC) at a gene promoter, as well as the formation of the first few bonds of the RNA transcript. Transcription initiation includes abortive initiation events, which occur when the first few nucleotides are repeatedly synthesized and then released, and ends when promoter clearance takes place.
Identifier: GO:0006352
Synonyms: DNA-dependent RNA polymerase complex assembly at promoter; DNA-dependent transcription, initiation; DNA-templated transcription, initiation; initiation of DNA-dependent transcription; initiation of transcription, DNA-dependent
Parent terms: is a RNA biosynthetic process; part of DNA-templated transcription
Child terms with annotated genes: DNA-templated transcriptional start site selection (1); transcription initiation at RNA polymerase I promoter (14); transcription initiation at RNA polymerase II promoter (45); transcription initiation at RNA polymerase III promoter (21); transcription initiation at mitochondrial promoter (1); transcription preinitiation complex assembly (19)
Aspect: biological process
Evidence codes: IBA biological aspect of ancestor; IEA electronic annotation

Genes annotated directly: involved in, IEA; IBA (4):
brf-1, tbp-1, tlf-1, ttb-1

Genes annotated directly: involved in, IEA (9):
M106.7 rpb-4 rpb-7 rpc-25 taf-1 taf-10 taf-12 taf-4 taf-9

Further genes annotated to more specific terms (64):
B0336.13, cdk-7, cyh-1, dro-1, F10E9.4, F23H11.2, F26E4.4, gtf-2A2, gtf-2E1, gtf-2E2, gtf-2F1, gtf-2F2, gtf-2H2C, gtf-2H3, gtf-2H4, gtf-2H5, ints-1, ints-2, ints-4, ints-7, let-611, lex-1, mdt-8, mnat-1, pqn-51,
rpac-19, rpac-40, rpb-10, rpb-12, rpb-2, rpb-5, rpb-6, rpb-8, rpb-9, rpc-1, rpc-11, rpc-2, rpoa-1, rpoa-12, rpoa-2, rpoa-49, taf-11.1, taf-11.2, taf-11.3, taf-2, taf-5, taf-6.1, taf-6.2, taf-7.1, taf-7.2,
taf-8, tam-1, tfbm-1, tftc-1, tftc-3, tftc-5, tif-1A, vep-1, W06E11.1, W09C3.4, wdr-5.1, xpb-1, Y47G6A.9, Y48E1B.3
